# anal sac

Organism: Homo sapiens
Source: Harmonizome dataset TISSUES Text-mining Tissue Protein Expression Evidence Scores
Set type: tissue
Association: protein-tissue associations from automated text-mining of biomedical literature
Measurement: association by text-mining

In carnivores, either of two sacs found between the internal and external anal sphincters, lined with sebaceous glands and in some species with apocrine glands. (BRENDA Tissue and Enzyme Source Ontology, BTO_0001681)

Genes (14):
PTHLH EPRS1 OPLAH PTH SYP ENO2 SOCS2 RET CHGA CRYZ TYRO3 CBL KRT8 KDR
